Compounds and their targets, Probes & Drugs
Organism: Homo sapiens

CHAETOCIN: SUV39H1 (inhibitor; biochemical pActivity 6.53)
OTS193320: SUV39H2 (biochemical pActivity 7.58)
OTS186935: SUV39H2 (biochemical pActivity 8.19)
example 203 [WO2017058503A1]: SUV39H2 (inhibitor; biochemical pActivity 8.75)
Brivarecetam racemate: SV2A (biochemical pActivity 8.34)
SDM-8: SV2A (biochemical pActivity 8.84)
UCB-J: SV2A (biochemical pActivity 9.18)
PD119231: SYK (biochemical pActivity 4.65); ZAP70 (biochemical pActivity 5.07); JAK2 (biochemical pActivity 5.05)
PD187315: SYK (biochemical pActivity 4.75); TUBB2B (biochemical pActivity 4.21)
PD080716: SYK (biochemical pActivity 5.12); AURKA (biochemical pActivity 7.15)
PD169674: SYK (biochemical pActivity 5.42); VCP (covalent; biochemical pActivity 5.7; cellular pActivity 5.24)
PD006359: SYK (biochemical pActivity 6.24)
PD062193: SYK (biochemical pActivity 6.26)
RO9021: SYK (biochemical pActivity 7.9); KCNH2 (cellular pActivity 4.7)
PD005471: SYK (biochemical pActivity 8.05); ZAP70 (biochemical pActivity 6.62)
PD084627: SYK (biochemical pActivity 8.15; cellular pActivity 6.81)
PRT-060318: SYK (biochemical pActivity 8.4)
Syk-IN-4: SYK (biochemical pActivity 9.51); KCNH2 (biochemical pActivity 5.52); ZAP70 (biochemical pActivity 7.14)
BI 1002494: SYK (biochemical pActivity 9.7)
BLK degrader 1: SYK (cellular pActivity 5.54); BTK (cellular pActivity 5.59); BLK (cellular pActivity 6.64)
R112: SYK (inhibitor; biochemical pActivity 6.54; cellular pActivity 6.06; drug target)
lanraplenib: SYK (inhibitor; biochemical pActivity 7.87; cellular pActivity 7.62; drug target); CD63 (biochemical pActivity 7.1); JAK2 (biochemical pActivity 6.92)
sovleplenib: SYK (inhibitor; biochemical pActivity 8.0); KDR (biochemical pActivity 6.41; cellular pActivity 5.26)
Cevidoplenib: SYK (inhibitor; biochemical pActivity 8.21)
TAS05567: SYK (inhibitor; biochemical pActivity 9.43)
sovleplenib: SYK (inhibitor; drug target)
CAY10578: SYN1 (biochemical pActivity 6.3)
PD249028: SYNJ2 (cellular pActivity 5.12)
Paeonivayin: SYNJ2 (cellular pActivity 5.22)
Eriodictyol-7-O-glucoside: SYNJ2 (inhibitor; biochemical pActivity 6.06; cellular pActivity 6.06); SLCO2B1 (cellular pActivity 4.21)
RO5166017: TAAR1 (agonist, partial agonist; biochemical pActivity 7.4; cellular pActivity 7.23)
PD046620: TAAR1 (agonist; biochemical pActivity 6.74)
PD049556: TAAR1 (agonist; biochemical pActivity 7.25; cellular pActivity 6.1); HTR1B
AZAQUINZOLE: TAAR1 (biochemical pActivity 4.38)
PD216820: TAAR1 (biochemical pActivity 5.22)
PD243061: TAAR1 (biochemical pActivity 5.42)
PD218835: TAAR1 (biochemical pActivity 5.72)
N-(3-methoxyphenyl)-3-nitrobenzamide: TAAR1 (biochemical pActivity 6.45)
PD218375: TAAR1 (biochemical pActivity 6.79)
PD218337: TAAR1 (biochemical pActivity 7.04)
